Organism: Xenopus tropicalis
Source: Alliance of Genome Resources disease annotations
Evidence codes: IEA electronic annotation

Associated genes (1):
- nedd4l (NEDD4 like E3 ubiquitin protein ligase): implicated via orthology, IEA based on NEDD4L (Hsa)

Disease: periventricular nodular heterotopia 7
A periventricular nodular heterotopia characterized by abnormal neuronal migration during brain development resulting in delayed psychomotor development and intellectual disability; some patients develop seizures that has material basis in heterozygous mutation in the NEDD4L gene on chromosome 18q21.
Identifier: DOID:0061270
Synonyms: NEDD4L-RELATED CONDITION; periventricular nodular heterotopia with syndactyly, cleft palate and developmental delay; PVNH7
Parent terms: is a periventricular nodular heterotopia; is a autosomal dominant disease; is a syndactyly; is a cleft palate; is a Developmental Disabilities
